G protein-coupled serotonin receptor activity
Danio rerio, Gene Ontology annotations

Combining with the biogenic amine serotonin and transmitting the signal across the membrane by activating an associated G-protein. Serotonin (5-hydroxytryptamine) is a neurotransmitter and hormone found in vertebrates and invertebrates.

Identifier: GO:0004993
Synonyms: 5-HT receptor; 5-hydroxytryptamine receptor; G protein coupled serotonin receptor activity; G-protein coupled serotonin receptor activity
Parent terms: is a G protein-coupled amine receptor activity
Aspect: molecular function
Evidence codes: IBA biological aspect of ancestor; IDA direct assay; IEA electronic annotation

Genes annotated directly (1):
- taar10a (trace amine-associated receptor 10a): enables, IDA PMID:26519734

Genes annotated directly: enables, IEA; IBA (10):
- htr1fa (5-hydroxytryptamine receptor 1Fa)
- si:dkey-247m21.3 (si:dkey-247m21.3)
- htr7a (5-hydroxytryptamine receptor 7a)
- htr7c (5-hydroxytryptamine (serotonin) receptor 7c)
- htr5aa (5-hydroxytryptamine receptor 5Aa)
- htr6 (5-hydroxytryptamine receptor 6)
- htr4 (5-hydroxytryptamine receptor 4)
- htr1aa (5-hydroxytryptamine receptor 1A a)
- htr2aa (5-hydroxytryptamine receptor 2Aa)
- htr7d

Genes annotated directly: enables, IBA (4):
htr2cl2 or90b1 or90e2 taar19s

Genes annotated directly: enables, IEA (4):
htr7b, htr1fb, htr2ab, htr2cl1
